Gene list: TG(16:0/20:2n6/18:2(9Z,12Z))
Species: Homo sapiens
Database: Harmonizome dataset HMDB Metabolites of Enzymes
Link: http://www.hmdb.ca/metabolites/HMDB44318
Set type: metabolite
Association: protein-metabolite associations by manual literature curation
Measurement: association by literature curation

Genes (34):
- APOB (apolipoprotein B)
- MOGAT1 (monoacylglycerol O-acyltransferase 1)
- CD36 (CD36 molecule (CD36 blood group))
- APOA4 (apolipoprotein A4)
- CPT2 (carnitine palmitoyltransferase 2)
- PNPLA3 (patatin like domain 3, 1-acylglycerol-3-phosphate O-acyltransferase)
- MGLL (monoglyceride lipase)
- PLB1 (phospholipase B1)
- MOGAT2 (monoacylglycerol O-acyltransferase 2)
- PNLIPRP1 (pancreatic lipase related protein 1)
- PNLIP (pancreatic lipase)
- CETP (cholesteryl ester transfer protein)
- LIPG (lipase G, endothelial type)
- CPT1B (carnitine palmitoyltransferase 1B)
- LIPA (lipase A, lysosomal acid type)
- DGAT2 (diacylglycerol O-acyltransferase 2)
- LIPC (lipase C, hepatic type)
- APOA5 (apolipoprotein A5)
- MTTP (microsomal triglyceride transfer protein)
- APOC3 (apolipoprotein C3)
- LIPF (lipase F, gastric type)
- DGAT1 (diacylglycerol O-acyltransferase 1)
- MOGAT3 (monoacylglycerol O-acyltransferase 3)
- APOA1 (apolipoprotein A1)
- CES1 (carboxylesterase 1)
- PNLIPRP2 (pancreatic lipase related protein 2 (gene/pseudogene))
- CEL (carboxyl ester lipase)
- LPL (lipoprotein lipase)
- P4HB (prolyl 4-hydroxylase subunit beta)
- PNPLA4 (patatin like domain 4, phospholipase and triacylglycerol lipase)
- SLC27A1 (solute carrier family 27 member 1)
- APOE (apolipoprotein E)
- CPT1A (carnitine palmitoyltransferase 1A)
- LIPE (lipase E, hormone sensitive type)
